GO term: ATP hydrolysis activity
Species: Arabidopsis thaliana
Database: Gene Ontology annotations
Description: Catalysis of the reaction: ATP + H2O = ADP + H+ phosphate. ATP hydrolysis is used in some reactions as an energy source, for example to catalyze a reaction or drive transport against a concentration gradient.
Identifier: GO:0016887
Synonyms: adenosine 5'-triphosphatase activity; adenosine triphosphatase activity; adenosinetriphosphatase activity; ATP hydrolase activity; ATP phosphohydrolase activity
Parent terms: is a ribonucleoside triphosphate phosphatase activity; part of ATP-dependent activity
Aspect: molecular function
Evidence codes: EXP inferred from experiment; IBA biological aspect of ancestor; IDA direct assay; IEA electronic annotation; IGI genetic interaction; IMP mutant phenotype; ISS sequence or structural similarity; TAS traceable author statement

Genes annotated directly (33):
- AATP1 (AAA-ATPase 1): enables, IDA PMID:21359673; IEA
- ABCB1 (ATP binding cassette subfamily B1): enables, IDA PMID:39497419; IMP PMID:39497419; IEA; ISS PMID:38513023
- ABCB19 (ATP binding cassette subfamily B19): enables, IDA PMID:38513023; IDA PMID:39497419; IEA
- ABCI13 (non-intrinsic ABC protein 11): enables, IDA PMID:17938172; IEA; IBA
- AT1G26090 (P-loop containing nucleoside triphosphate hydrolases superfamily protein): enables, EXP PMID:37100288
- AT2G11890 (adenylate cyclase): enables, IDA PMID:24004165; IBA; IEA
- ATK3 (kinesin 3): enables, IDA PMID:8075402; IBA
- ATK4 (kinesin 4): enables, IDA PMID:10196470; IEA
- ATSUV3 (ATP-dependent RNA helicase): enables, EXP PMID:10570936; IEA
- CHLI1 (P-loop containing nucleoside triphosphate hydrolases superfamily protein): enables, IDA PMID:17472958; IEA
- CHLI2 (magnesium chelatase i2): enables, IDA PMID:18846282; IEA
- CHR1 (chromatin remodeling 1): enables, IDA PMID:12403775; IEA
- CIP111 (Cam interacting protein 111): enables, IEA; IBA; ISS PMID:11346951
- CRT1 (compromized recognition of TCV 1): enables, IDA PMID:18191794; IEA
- DMS11 (Histidine kinase-, DNA gyrase B-, and HSP90-like ATPase family protein): enables, IDA PMID:22560611; IEA
- DRH1 (DEAD box RNA helicase 1): enables, IDA PMID:9592148; IEA
- ERD1 (Clp ATPase): enables, IDA PMID:21737456; IEA
- HA1 (H[+]-ATPase 1): enables, IMP PMID:17557075; IEA
- HMA1 (heavy metal atpase 1): enables, IMP PMID:16282320; IEA
- HSP81-2 (heat shock protein 81-2): enables, IDA PMID:19487680; IEA; IBA
- HSP93-III (Clp ATPase): enables, IDA PMID:21737456; IEA
- INO80 (DNA helicase INO80-like protein): enables, ISS; IBA; IEA
- MIND (septum site-determining protein (MIND)): enables, TAS PMID:10801439; IEA; IBA
- NSF (AAA-type ATPase family protein): enables, IGI with SGD:S000000284 PMID:33289329; IEA; IBA
- PIE1 (SNF2 domain-containing protein / helicase domain-containing protein): enables, IBA; IEA
- RH39 (RH39): enables, IDA PMID:20561259; IEA
- SHD (Chaperone protein htpG family protein): enables, IDA PMID:25297550; IEA; IBA
- SKD1 (AAA-type ATPase family protein): enables, EXP PMID:17468262; EXP PMID:20663085; EXP PMID:24385429; IEA; 1 more
- SYD (P-loop containing nucleoside triphosphate hydrolases superfamily protein): enables, ISS PMID:11818058
- UAP56a (DEAD/DEAH box RNA helicase family protein): enables, IDA PMID:23555998; IEA
- UAP56b (DEAD/DEAH box RNA helicase family protein): enables, IDA PMID:23555998; IEA
- VAR1 (FtsH extracellular protease family): enables, IDA PMID:12167156; IEA
- ZWI (kinesin-like calmodulin-binding protein (ZWICHEL)): enables, IDA PMID:14688294; IBA

Genes annotated directly: enables, IEA; ISS; IBA (5):
- AT1G01910 (P-loop containing nucleoside triphosphate hydrolases superfamily protein)
- AT3G10350 (P-loop containing nucleoside triphosphate hydrolases superfamily protein)
- AT5G60730 (Anion-transporting ATPase)
- PEX1 (peroxisome 1)
- PEX6 (peroxin 6)

Genes annotated directly: enables, IBA (31):
AGY1, ARK2, ARK3, ASG3, AT1G18550, AT1G20060, AT1G21730, AT1G55550, AT2G21380, AT3G12020, AT3G20150, AT3G49650, AT3G63480, AT4G14330, AT4G39050, AT5G02370, AT5G06670, AT5G23910, AT5G27550, AT5G27950, ATK1, ATK2, ATK5, CHR4, CHR5,
KINESIN-12B, MRH2, PAKRP1, PKL, PKR2, SECA2

Genes annotated directly: enables, IEA (372):
AAK6, ABCA1, ABCA10, ABCA11, ABCA12, ABCA2, ABCA3, ABCA4, ABCA5, ABCA6, ABCA7, ABCA8, ABCA9, ABCB11, ABCB12, ABCB13, ABCB14, ABCB15, ABCB16, ABCB17, ABCB18, ABCB2, ABCB20, ABCB21, ABCB22,
ABCB23, ABCB24, ABCB25, ABCB26, ABCB27, ABCB28, ABCB29, ABCB3, ABCB4, ABCB5, ABCB6, ABCB7, ABCB9, ABCC1, ABCC10, ABCC11, ABCC12, ABCC13, ABCC14, ABCC15, ABCC2, ABCC3, ABCC4, ABCC5, ABCC6,
ABCC7, ABCC8, ABCC9, ABCD1, ABCD2, ABCE1, ABCE2, ABCE3, ABCF1, ABCF2, ABCF3, ABCF4, ABCF5, ABCG1, ABCG10, ABCG11, ABCG12, ABCG13, ABCG14, ABCG15, ABCG16, ABCG17, ABCG18, ABCG19, ABCG2,
ABCG20, ABCG21, ABCG22, ABCG23, ABCG24, ABCG25, ABCG26, ABCG27, ABCG28, ABCG29, ABCG3, ABCG30, ABCG31, ABCG32, ABCG33, ABCG34, ABCG35, ABCG37, ABCG38, ABCG39, ABCG4, ABCG40, ABCG41, ABCG42, ABCG43,
ABCG5, ABCG6, ABCG7, ABCG8, ABCG9, ABCI1, ABCI10, ABCI11, ABCI17, ABCI19, ABCI20, ABCI21, ACA.l, ACA1, ACA10, ACA11, ACA2, ACA4, ACA7, ACA8, ACA9, AHA10, ALA1, ALA2, ALA3,
AT1G02890, AT1G07200, AT1G07270, AT1G09170, AT1G11660, AT1G17500, AT1G20920, AT1G24290, AT1G24510, AT1G26130, AT1G26370, AT1G27900, AT1G28180, AT1G30680, AT1G45000, AT1G48650, AT1G50140, AT1G51380, AT1G53780, AT1G54280, AT1G58050, AT1G58060, AT1G62130, AT1G63250, AT1G65070,
AT1G68710, AT1G71280, AT1G71370, AT1G72700, AT1G72730, AT1G73110, AT1G77030, AT1G77620, AT1G79950, AT2G01130, AT2G07750, AT2G18330, AT2G29970, AT2G33730, AT2G35920, AT2G40130, AT2G40700, AT2G42270, AT2G42520, AT2G45810, AT2G47250, AT2G47330, AT2G47500, AT2G47680, AT3G02065,
AT3G02450, AT3G02530, AT3G03060, AT3G03960, AT3G05775, AT3G06480, AT3G06980, AT3G09620, AT3G09720, AT3G11830, AT3G13900, AT3G16840, AT3G18190, AT3G18600, AT3G19740, AT3G22910, AT3G24530, AT3G25610, AT3G26560, AT3G27870, AT3G29800, AT3G30875, AT3G45450, AT3G46960, AT3G58510,
AT3G58570, AT3G61240, AT3G62310, AT3G63380, AT4G01020, AT4G02480, AT4G04180, AT4G05340, AT4G05380, AT4G11730, AT4G16630, AT4G16660, AT4G16680, AT4G18465, AT4G24710, AT4G24860, AT4G27680, AT4G28000, AT4G28070, AT4G30350, AT4G30490, AT4G32208, AT4G33370, AT4G34910, AT4G36580,
AT5G05450, AT5G08670, AT5G08680, AT5G08690, AT5G10370, AT5G14610, AT5G16070, AT5G16930, AT5G19210, AT5G20000, AT5G20890, AT5G26360, AT5G51280, AT5G52882, AT5G53010, AT5G53540, AT5G54090, AT5G54910, AT5G57710, AT5G61140, AT5G63120, AT5G63630, AT5G65900, ATCHR12, ATRX,
ATSMC2, BRM, CCP1, CDC6, CHR23, CLPC1, CTF18, DAA1, ECA1, ECA2, ECA3, ECA4, EIF4A-2, EIF4A-III, emb1507, EMB1586, EMB1968, EMB2083, emb2458, EMB25, EMB3011, EMB3108, EMB3144, ESP3, FANCM,
FAS4, FTSH1, ftsh10, FTSH11, FTSH12, ftsh3, ftsh4, FTSH6, ftsh7, FTSH8, ftsh9, FtsHi1, HA11, HA2, HA3, HA4, HA5, HA6, HA7, HA8, HA9, HEN2, HMA2, HMA3, HMA4,
HMA5, Hsp70-15, HSP91, HVT1, KU70, KU80, LON1, LON2, LON3, LON4, LOS4, MCM2, MCM3, MCM4, MCM5, MCM6, MEE29, MIM, MLH1, MLH3, MTR4, NAP12, NAP5, NIH, ORC1A,
ORC1B, ORC4, PAA1, PAA2, PDE340, PDR2, PEN3, PGP10, PMH1, PMH2, PMS1, PRH75, PRL, RAN1, RCA, RECQI1, RECQL2, RecQl3, RECQSIM, RFC1, RFC2, RFC3, RGD3, RH1, RH20,
RH36, RH8, RIN1, RPT1A, RPT2a, RPT2b, RPT3, RPT4A, RPT5A, RPT5B, RPT6A, SMC2, SMC3, SRS2, STRS1, STRS2, TCP-1, TTN7, TTN8, VAR2, VHA-A, ycf2

Genes annotated directly: enables, ISS; IEA (16):
emb1138, XPB1, AT2G01440, UVH6, AT5G60990, EIF4A1, RECQ4A, MCM8, LBA1, RCK, RECQ4B, MCM9, XPB2, AT1G27880, AT5G39840, emb2411

Genes annotated directly: enables, IEA; IBA (41):
- AT1G05910 (cell division cycle protein 48-related / CDC48-like protein)
- AT1G30580 (GTP binding protein)
- AT1G33360 (ATP-dependent Clp protease)
- AT1G56050 (GTP-binding protein-like protein)
- AT1G67120 (midasin-like protein)
- AT2G25530 (AFG1-like ATPase family protein)
- AT2G45500 (AAA-type ATPase family protein)
- AT3G09440 (Heat shock protein 70 (Hsp 70) family protein)
- AT3G15120 (P-loop containing nucleoside triphosphate hydrolases superfamily protein)
- AT3G27120 (P-loop containing nucleoside triphosphate hydrolases superfamily protein)
- AT5G49840 (ATP-dependent Clp protease)
- AtCDC48B (ATPase, AAA-type, CDC48 protein)
- AtCDC48C (ATPase, AAA-type, CDC48 protein)
- BIP1 (heat shock protein 70 (Hsp 70) family protein)
- BIP2 (Heat shock protein 70 (Hsp 70) family protein)
- BIP3 (Heat shock protein 70 (Hsp 70) family protein)
- CDC48 (cell division cycle 48)
- CDC48B (cell division cycle 48B)
- CDC48C (cell division cycle 48C)
- CLPB2 (casein lytic proteinase B2)
- CLPB3 (casein lytic proteinase B3)
- CLPB4 (casein lytic proteinase B4)
- CLPX (CLP protease regulatory subunit X)
- cpHsc70-1 (chloroplast heat shock protein 70-1)
- cpHsc70-2 (chloroplast heat shock protein 70-2)
- CR88 (Chaperone protein htpG family protein)
- ERD2
- ERH3 (P-loop containing nucleoside triphosphate hydrolases superfamily protein)
- HSC70-1 (heat shock cognate protein 70-1)
- HSP101 (heat shock protein 101)
- HSP70 (heat shock protein 70)
- Hsp70-2 (Heat shock protein 70 (Hsp 70) family protein)
- Hsp70b (heat shock protein 70B)
- HSP70T-2 (heat-shock protein 70T-2)
- HSP81-3 (heat shock protein 81-3)
- Hsp81.4 (HEAT SHOCK PROTEIN 81.4)
- Hsp89.1 (HEAT SHOCK PROTEIN 89.1)
- HSP90.1 (heat shock-like protein)
- mtHsc70-1 (mitochondrial heat shock protein 70-1)
- MTHSC70-2 (mitochondrial HSO70 2)
- NAP7 (non-intrinsic ABC protein 7)

Genes annotated directly: enables, IEA; ISS (27):
AT5G40000, AT3G28520, AT3G28540, AT5G13130, AT5G17740, AT4G36270, AT1G43910, AT4G24970, AT3G28580, AT3G50940, AT4G30250, AT3G28600, AT2G46620, AT3G28610, AT2G18193, AT5G50780, CRH1, AT5G57480, AT5G17730, AT3G28570, AT4G25835, RAD50, AT3G28510, AT5G17750, BCS1,
AT5G17760, AT2G18190

Genes annotated directly: enables, ISS (8):
- ACT1 (actin 1)
- ACT11 (actin-11)
- ACT12 (actin-12)
- ACT2 (actin 2)
- ACT3 (actin 3)
- ACT4 (actin 4)
- ACT7 (actin 7)
- ACT8 (actin 8)
